Organism: Homo sapiens
Source: miEAA, NPInter mature

microRNAs (183):
hsa-miR-101-3p, hsa-miR-103a-2-5p, hsa-miR-107, hsa-miR-1185-5p, hsa-miR-1197, hsa-miR-1205, hsa-miR-1236-3p, hsa-miR-1238-3p, hsa-miR-1252-5p, hsa-miR-1270, hsa-miR-1271-5p, hsa-miR-128-3p, hsa-miR-129-1-3p, hsa-miR-129-2-3p, hsa-miR-1297, hsa-miR-1303, hsa-miR-130a-3p, hsa-miR-130b-3p, hsa-miR-1324, hsa-miR-135a-5p, hsa-miR-135b-3p, hsa-miR-136-3p, hsa-miR-138-2-3p, hsa-miR-139-3p, hsa-miR-141-3p,
hsa-miR-142-3p, hsa-miR-144-3p, hsa-miR-145-3p, hsa-miR-148a-3p, hsa-miR-148b-3p, hsa-miR-152-3p, hsa-miR-1537-3p, hsa-miR-154-3p, hsa-miR-155-3p, hsa-miR-15a-3p, hsa-miR-15b-3p, hsa-miR-16-1-3p, hsa-miR-16-2-3p, hsa-miR-181a-3p, hsa-miR-181b-3p, hsa-miR-181b-5p, hsa-miR-181c-3p, hsa-miR-181d-5p, hsa-miR-186-3p, hsa-miR-190a-5p, hsa-miR-190b-5p, hsa-miR-195-3p, hsa-miR-19b-1-5p, hsa-miR-200a-3p, hsa-miR-205-3p,
hsa-miR-2054, hsa-miR-20b-3p, hsa-miR-21-3p, hsa-miR-216a-3p, hsa-miR-216b-5p, hsa-miR-217-5p, hsa-miR-219a-5p, hsa-miR-22-3p, hsa-miR-222-3p, hsa-miR-223-3p, hsa-miR-23a-3p, hsa-miR-23b-3p, hsa-miR-23c, hsa-miR-25-3p, hsa-miR-26a-2-3p, hsa-miR-26b-3p, hsa-miR-27a-3p, hsa-miR-27b-3p, hsa-miR-296-3p, hsa-miR-299-3p, hsa-miR-300, hsa-miR-301a-3p, hsa-miR-301b-3p, hsa-miR-302a-3p, hsa-miR-302b-3p,
hsa-miR-302c-3p, hsa-miR-3074-3p, hsa-miR-30a-3p, hsa-miR-30b-3p, hsa-miR-30c-1-3p, hsa-miR-30d-3p, hsa-miR-30e-3p, hsa-miR-31-3p, hsa-miR-3123, hsa-miR-3125, hsa-miR-3129-5p, hsa-miR-3137, hsa-miR-3143, hsa-miR-3145-3p, hsa-miR-3149, hsa-miR-3180-3p, hsa-miR-3199, hsa-miR-32-3p, hsa-miR-3201, hsa-miR-323a-3p, hsa-miR-330-3p, hsa-miR-338-3p, hsa-miR-34c-3p, hsa-miR-363-3p, hsa-miR-3666,
hsa-miR-367-3p, hsa-miR-3681-3p, hsa-miR-371a-3p, hsa-miR-374a-3p, hsa-miR-375-3p, hsa-miR-379-3p, hsa-miR-381-3p, hsa-miR-382-3p, hsa-miR-383-5p, hsa-miR-410-3p, hsa-miR-411-3p, hsa-miR-421, hsa-miR-424-3p, hsa-miR-425-3p, hsa-miR-4261, hsa-miR-4262, hsa-miR-4272, hsa-miR-4291, hsa-miR-4295, hsa-miR-4301, hsa-miR-4310, hsa-miR-4324, hsa-miR-4325, hsa-miR-4326, hsa-miR-4465,
hsa-miR-448, hsa-miR-450b-3p, hsa-miR-454-3p, hsa-miR-455-3p, hsa-miR-466, hsa-miR-4782-5p, hsa-miR-485-3p, hsa-miR-487a-3p, hsa-miR-494-3p, hsa-miR-495-3p, hsa-miR-497-3p, hsa-miR-499a-3p, hsa-miR-503-5p, hsa-miR-506-3p, hsa-miR-507, hsa-miR-513a-3p, hsa-miR-539-5p, hsa-miR-543, hsa-miR-544a, hsa-miR-544b, hsa-miR-545-3p, hsa-miR-548a-5p, hsa-miR-548b-3p, hsa-miR-548c-3p, hsa-miR-548d-3p,
hsa-miR-548h-5p, hsa-miR-548i, hsa-miR-548j-5p, hsa-miR-548n, hsa-miR-548u, hsa-miR-548w, hsa-miR-548x-3p, hsa-miR-557, hsa-miR-559, hsa-miR-5590-3p, hsa-miR-5688, hsa-miR-582-3p, hsa-miR-590-3p, hsa-miR-620, hsa-miR-624-3p, hsa-miR-625-3p, hsa-miR-630, hsa-miR-640, hsa-miR-643, hsa-miR-644a, hsa-miR-646, hsa-miR-657, hsa-miR-663b, hsa-miR-6838-5p, hsa-miR-6893-3p,
hsa-miR-802, hsa-miR-877-3p, hsa-miR-9-3p, hsa-miR-922, hsa-miR-92a-1-5p, hsa-miR-92b-3p, hsa-miR-93-3p, hsa-miR-96-3p

microRNA set: TNPO1
